# ethanol catabolic process (GO:0006068)

Organism: Homo sapiens
Source: miEAA, GO Annotations indirect mature

microRNAs (146):
hsa-miR-3135b, hsa-miR-4436a, hsa-miR-4735-5p, hsa-miR-382-3p, hsa-miR-3914, hsa-miR-4434, hsa-miR-4693-5p, hsa-miR-1252-5p, hsa-miR-6859-5p, hsa-miR-30d-3p, hsa-miR-3622b-5p, hsa-miR-3617-5p, hsa-miR-450b-3p, hsa-miR-3668, hsa-miR-124-3p, hsa-miR-4713-3p, hsa-miR-6876-5p, hsa-miR-4441, hsa-miR-3674, hsa-miR-4433b-5p, hsa-miR-1206, hsa-miR-644a, hsa-miR-1277-5p, hsa-miR-7852-3p, hsa-miR-135b-3p,
hsa-miR-613, hsa-miR-641, hsa-miR-4289, hsa-miR-4752, hsa-miR-6771-3p, hsa-miR-4302, hsa-miR-373-5p, hsa-miR-4802-3p, hsa-miR-130b-5p, hsa-miR-4690-3p, hsa-miR-339-5p, hsa-miR-4531, hsa-miR-3125, hsa-miR-3944-5p, hsa-miR-506-5p, hsa-miR-7845-5p, hsa-miR-891a-3p, hsa-miR-371b-5p, hsa-miR-5681b, hsa-miR-3611, hsa-miR-30e-3p, hsa-miR-195-3p, hsa-miR-2681-3p, hsa-miR-302f, hsa-miR-206,
hsa-miR-3662, hsa-miR-6516-3p, hsa-miR-892a, hsa-miR-7847-3p, hsa-miR-190a-3p, hsa-miR-3134, hsa-miR-8060, hsa-miR-624-3p, hsa-miR-7-5p, hsa-miR-3190-3p, hsa-miR-6861-5p, hsa-miR-4516, hsa-miR-1253, hsa-miR-16-2-3p, hsa-miR-513c-5p, hsa-miR-6757-5p, hsa-miR-491-3p, hsa-miR-5011-5p, hsa-miR-335-5p, hsa-miR-5000-3p, hsa-miR-4491, hsa-miR-4476, hsa-miR-1272, hsa-miR-4646-3p, hsa-miR-6833-3p,
hsa-miR-6787-3p, hsa-miR-6077, hsa-miR-18a-3p, hsa-miR-548as-3p, hsa-miR-631, hsa-miR-30a-3p, hsa-miR-4534, hsa-miR-3187-3p, hsa-miR-5703, hsa-miR-340-5p, hsa-miR-1265, hsa-miR-7849-3p, hsa-miR-96-3p, hsa-miR-335-3p, hsa-miR-4270, hsa-miR-6509-5p, hsa-miR-4657, hsa-miR-372-5p, hsa-miR-4753-3p, hsa-miR-26b-5p, hsa-miR-6833-5p, hsa-miR-3916, hsa-miR-490-5p, hsa-miR-4764-5p, hsa-miR-3121-5p,
hsa-miR-3682-5p, hsa-miR-3163, hsa-miR-4529-5p, hsa-miR-6847-3p, hsa-miR-670-3p, hsa-miR-6888-5p, hsa-miR-616-5p, hsa-miR-7156-3p, hsa-miR-24-3p, hsa-miR-3688-5p, hsa-miR-186-3p, hsa-miR-514b-5p, hsa-miR-4768-5p, hsa-miR-769-3p, hsa-miR-5191, hsa-miR-539-5p, hsa-miR-875-3p, hsa-miR-6754-5p, hsa-miR-8082, hsa-miR-371a-5p, hsa-miR-3977, hsa-miR-4266, hsa-miR-6832-3p, hsa-miR-331-5p, hsa-miR-5685,
hsa-miR-7154-5p, hsa-miR-6809-5p, hsa-miR-5580-3p, hsa-miR-513b-5p, hsa-miR-4318, hsa-miR-211-3p, hsa-miR-653-3p, hsa-miR-8083, hsa-miR-885-5p, hsa-miR-6818-3p, hsa-miR-4643, hsa-miR-410-3p, hsa-miR-199a-5p, hsa-miR-493-5p, hsa-miR-1-3p, hsa-miR-638, hsa-miR-4678, hsa-miR-143-5p, hsa-miR-3159, hsa-miR-1287-5p, hsa-miR-6809-3p
